Organism: Homo sapiens
Source: miEAA, GO Annotations indirect mature

microRNAs (323):
hsa-miR-3622b-5p, hsa-miR-4699-3p, hsa-miR-5007-5p, hsa-miR-361-3p, hsa-miR-4799-5p, hsa-miR-148b-3p, hsa-miR-5590-3p, hsa-miR-552-3p, hsa-miR-548w, hsa-miR-513c-3p, hsa-miR-3616-5p, hsa-miR-548ay-5p, hsa-miR-4768-3p, hsa-miR-4458, hsa-miR-593-5p, hsa-miR-4726-3p, hsa-miR-548av-3p, hsa-miR-8066, hsa-miR-3912-5p, hsa-miR-30e-3p, hsa-miR-2276-3p, hsa-miR-3168, hsa-miR-6814-5p, hsa-miR-20b-5p, hsa-miR-3915,
hsa-miR-450a-1-3p, hsa-miR-1228-3p, hsa-miR-4422, hsa-miR-545-5p, hsa-miR-3659, hsa-miR-4755-3p, hsa-let-7e-5p, hsa-miR-215-3p, hsa-miR-188-5p, hsa-miR-4279, hsa-miR-377-5p, hsa-miR-362-3p, hsa-miR-4772-3p, hsa-miR-4282, hsa-miR-6507-5p, hsa-miR-628-5p, hsa-miR-573, hsa-miR-5010-3p, hsa-miR-6893-5p, hsa-miR-4724-5p, hsa-miR-548y, hsa-miR-6752-3p, hsa-miR-181c-5p, hsa-miR-4263, hsa-miR-548ah-5p,
hsa-miR-6778-3p, hsa-miR-6879-3p, hsa-miR-15b-3p, hsa-miR-615-3p, hsa-miR-222-3p, hsa-miR-1910-3p, hsa-miR-193b-3p, hsa-miR-330-3p, hsa-miR-103a-3p, hsa-miR-6089, hsa-miR-6739-5p, hsa-let-7a-5p, hsa-miR-4649-3p, hsa-miR-8054, hsa-miR-548c-5p, hsa-miR-135a-5p, hsa-miR-4719, hsa-miR-1307-3p, hsa-miR-4789-5p, hsa-miR-5698, hsa-miR-6874-3p, hsa-miR-93-5p, hsa-miR-524-5p, hsa-miR-933, hsa-miR-888-5p,
hsa-miR-6787-3p, hsa-miR-548l, hsa-miR-30a-3p, hsa-miR-6837-3p, hsa-miR-548ae-5p, hsa-miR-4722-3p, hsa-miR-650, hsa-miR-5571-5p, hsa-miR-375-3p, hsa-miR-216b-3p, hsa-miR-4796-3p, hsa-miR-548i, hsa-miR-8062, hsa-miR-466, hsa-miR-548ap-5p, hsa-miR-373-3p, hsa-miR-6516-5p, hsa-miR-548as-5p, hsa-miR-6840-3p, hsa-miR-4643, hsa-miR-4650-3p, hsa-miR-1915-3p, hsa-miR-4668-5p, hsa-miR-655-3p, hsa-miR-20a-5p,
hsa-miR-25-3p, hsa-miR-520d-5p, hsa-miR-6504-3p, hsa-miR-8485, hsa-miR-9-5p, hsa-miR-6733-5p, hsa-miR-4477a, hsa-miR-6765-5p, hsa-miR-4537, hsa-miR-660-3p, hsa-miR-6829-3p, hsa-miR-562, hsa-miR-4465, hsa-miR-500b-3p, hsa-miR-4478, hsa-miR-576-5p, hsa-miR-3129-3p, hsa-miR-7160-5p, hsa-miR-548h-5p, hsa-miR-891a-3p, hsa-miR-495-5p, hsa-miR-3929, hsa-miR-29c-3p, hsa-miR-6808-5p, hsa-miR-548ad-5p,
hsa-miR-4695-5p, hsa-miR-7113-3p, hsa-miR-548bb-5p, hsa-miR-4766-5p, hsa-miR-6884-5p, hsa-miR-4793-3p, hsa-miR-7977, hsa-miR-767-5p, hsa-miR-32-3p, hsa-miR-324-5p, hsa-miR-5584-3p, hsa-miR-665, hsa-miR-623, hsa-miR-520g-3p, hsa-miR-181a-5p, hsa-miR-10a-5p, hsa-miR-6866-3p, hsa-miR-8055, hsa-miR-106b-5p, hsa-miR-4539, hsa-miR-924, hsa-miR-4316, hsa-miR-96-3p, hsa-miR-887-5p, hsa-let-7c-5p,
hsa-miR-6864-3p, hsa-miR-4797-5p, hsa-miR-135b-5p, hsa-miR-188-3p, hsa-miR-1224-3p, hsa-miR-1976, hsa-miR-548aq-5p, hsa-miR-155-5p, hsa-miR-6890-3p, hsa-miR-603, hsa-miR-548ak, hsa-miR-1183, hsa-miR-6836-3p, hsa-miR-5585-5p, hsa-miR-6792-3p, hsa-miR-526b-3p, hsa-miR-548au-5p, hsa-miR-4638-5p, hsa-miR-153-5p, hsa-miR-3652, hsa-miR-619-5p, hsa-miR-4524a-3p, hsa-miR-3122, hsa-miR-7158-3p, hsa-miR-1297,
hsa-miR-329-5p, hsa-miR-548k, hsa-miR-3657, hsa-miR-548j-5p, hsa-let-7i-5p, hsa-miR-3156-3p, hsa-miR-5787, hsa-miR-548m, hsa-miR-5687, hsa-miR-148b-5p, hsa-miR-142-5p, hsa-miR-548b-5p, hsa-miR-6741-3p, hsa-miR-2681-3p, hsa-miR-7703, hsa-miR-129-5p, hsa-let-7f-5p, hsa-miR-4315, hsa-miR-6780b-3p, hsa-miR-548ar-5p, hsa-miR-331-3p, hsa-miR-6736-3p, hsa-miR-30d-3p, hsa-miR-484, hsa-miR-6513-3p,
hsa-miR-497-3p, hsa-miR-4500, hsa-miR-19a-3p, hsa-miR-125a-5p, hsa-miR-361-5p, hsa-miR-1260a, hsa-miR-4695-3p, hsa-miR-4326, hsa-miR-548am-5p, hsa-miR-485-5p, hsa-miR-513a-3p, hsa-miR-3934-5p, hsa-miR-1292-3p, hsa-miR-1281, hsa-miR-6727-3p, hsa-miR-16-5p, hsa-miR-4496, hsa-miR-1304-3p, hsa-miR-7151-3p, hsa-miR-1278, hsa-miR-4284, hsa-miR-5008-5p, hsa-miR-548a-5p, hsa-miR-5193, hsa-miR-6791-3p,
hsa-miR-4790-5p, hsa-miR-548o-5p, hsa-miR-592, hsa-miR-548av-5p, hsa-miR-17-5p, hsa-miR-3973, hsa-miR-548ao-5p, hsa-miR-4691-5p, hsa-miR-26a-5p, hsa-miR-1247-3p, hsa-miR-5089-5p, hsa-miR-559, hsa-miR-3927-3p, hsa-miR-18a-3p, hsa-miR-329-3p, hsa-miR-6086, hsa-miR-205-3p, hsa-miR-4658, hsa-miR-3609, hsa-miR-5697, hsa-miR-124-3p, hsa-let-7b-5p, hsa-miR-4485-5p, hsa-miR-4780, hsa-miR-4257,
hsa-miR-138-2-3p, hsa-miR-6749-3p, hsa-miR-1294, hsa-miR-6716-5p, hsa-miR-98-5p, hsa-miR-3606-3p, hsa-miR-4789-3p, hsa-miR-3928-3p, hsa-miR-181d-5p, hsa-miR-4716-5p, hsa-miR-519c-3p, hsa-miR-374c-5p, hsa-miR-3941, hsa-miR-26b-5p, hsa-miR-143-5p, hsa-miR-122-5p, hsa-miR-519a-3p, hsa-miR-24-3p, hsa-miR-2467-3p, hsa-miR-3672, hsa-miR-548ab, hsa-miR-1296-5p, hsa-miR-1251-3p, hsa-miR-6831-5p, hsa-miR-4517,
hsa-let-7g-5p, hsa-miR-21-5p, hsa-miR-6506-5p, hsa-miR-192-5p, hsa-miR-6773-3p, hsa-miR-1827, hsa-miR-342-3p, hsa-miR-6790-5p, hsa-miR-6513-5p, hsa-miR-940, hsa-miR-19b-3p, hsa-miR-548ax, hsa-miR-519b-3p, hsa-miR-4252, hsa-miR-520h, hsa-miR-6764-5p, hsa-miR-222-5p, hsa-miR-548d-5p, hsa-miR-4430, hsa-miR-3153, hsa-miR-6499-3p, hsa-miR-5583-5p, hsa-miR-504-3p, hsa-miR-4669, hsa-miR-508-5p,
hsa-miR-548g-3p, hsa-miR-455-3p, hsa-miR-3913-5p, hsa-miR-431-5p, hsa-miR-6842-3p, hsa-miR-181b-5p, hsa-miR-519d-3p, hsa-miR-4722-5p, hsa-miR-106a-5p, hsa-miR-20a-3p, hsa-miR-150-5p, hsa-miR-130b-3p, hsa-miR-6511a-5p, hsa-miR-1304-5p, hsa-miR-3612, hsa-miR-6821-5p, hsa-miR-6747-3p, hsa-miR-6818-3p, hsa-miR-1260b, hsa-let-7d-5p, hsa-miR-574-5p, hsa-miR-3135b, hsa-miR-4505

microRNA set: centriole-centriole cohesion (GO:0010457)
